Transcription factor: ISX (intestine specific homeobox)
Species: Homo sapiens
Database: ChEA3 tissue library, lymphatic
Content: genes co-expressed with the factor in samples of this tissue

Co-expressed genes (300):
HTR2C, RP11-810K23.9, EFL1P2, STEAP2, RP11-810K23.10, EPHA6, MAGEA2, CARS1P2, MME, ZNF519P3, TMEFF2, RP11-554D14.3, NF1P1, HOXB13, NF1P2, EEF1B2P8, VDAC2P1, AC142525.1, ZBBX, RP11-498E11.2, GRK1, AC133551.1, TP53TG3F, GAGE12F, GAGE12G,
VCY, VCY1B, MAGEA3, BCAP31P1, RP11-419C19.3, RP11-744O11.2, PPFIA2, OR11J2P, FBXL17, FOXA1, AR, CTC-830E23.1, NF1P9, RPS26P5, RP11-20I6.1, GAGE1, RANBP3L, TTC6, RP11-1081M5.3, RP11-429A20.2, IGHV1OR15-6, RLN1, RP11-476J6.1, RP11-137L10.5, MAGEA12,
KLHL1, RP11-1J11.1, IL1RAPL1, IGLV6-57, OR13K1P, ARHGEF26, NCAM2, PATE3, GTF2H2, IGHA2, GPR158, CSAG1, FOLH1, RNF224, HMGN1P12, SDHDP1, GPRIN2, OR11J5P, AKAP8P1, CNTNAP4, DNASE2B, NBEAP1, RP11-241F15.10, MAGEA6, RAB6C,
RP11-419C19.1, RP11-512G4.1, RP11-478B11.2, OR7E96P, RP11-497H16.8, PRKD1, RP11-500K19.2, USP54, PPP3CA, RP11-173M1.5, OR8D1, STEAP1, RP11-241F15.3, SLC30A4, RP11-32B5.2, PRAC1, RP11-678L1.1, GTF2IP3, OR52E7P, ZNF519P2, SLC4A4, CSAG4, SACK1A, RP11-566K19.11, STXBP5L,
USP24P1, GULP1, CCDC190, PPP4R4, CSMD1, LUZP2, AP1M2, RP11-566K19.8, RBBP8NL, VSTM2B, LDHAL6EP, UGT2B17, PHF2P2, RP11-846F4.10, RP11-341B24.3, PTGFR, RP11-928F19.3, TMEM125, HOXC13, NETO1, SLITRK3, OR13H1, OCLN, RP5-1046G13.2, PKP3,
AC009237.2, GAGE13, RP11-521A24.1, STX19, ACP3, RP11-548K12.3, GAGE12J, OPRK1, CFAP276, OR5B2, DEFB126, OR8D2, CARTPT, PEG3, OR52Q1P, GARIN6, SNX18P12, OR8B1P, IFNA21, CH17-38B12.4, RP11-12N13.2, SYCE3, MANEA, LRRC31, ABHD10,
AIDA, FOXD4L5, SI, DDC, THAP12P4, BSNDP2, OR52E4, OR1AA1P, AC090945.1, RBMY2YP, TMEM144, ADGRG6, OR51A9P, SVIP, PAGE1, TNFRSF19, EPB41L4B, SYT4, OR7E91P, ANK3, CLUL1, OR8B4, SNAP23P1, SNX18P2, CPNE3,
EDN2, C10orf62, POTEI, DSEL, DSC2, RP11-72M10.4, COX7B2, OR8F1P, AC124312.1, NIPSNAP3A, BIK, MTCO3P38, MAOA, RP11-299A16.1, NAALADL2, HNRNPA1P73, SP9, RP3-405J10.5, CTC-535M15.1, TP53TG3B, BDP1, RP11-268G12.2, GTF2H2B, MTND4P17, RP11-15B17.2,
RP11-285M22.2, RP11-629O19.1, DEUP1, CDRT15P10, CTC-461H2.2, ARHGAP42P1, PRAC2, RLN2, RP11-439M15.1, CSPG5, MAGEC2, RP11-241F15.1, RP11-533K9.3, RP11-64C12.7, TMEM52, RP11-1281K21.3, SSX2IP, RP11-747E23.1, PCDHB5, AMELX, LRBA, MIA3, BARD1, DBT, OR8X1P,
ZNF648, CYP4F30P, RDH11, MARK2P15, RP3-431C21.1, KDM6A, SEC11C, CXADRP2, CLDN7, IL38, SRMS, ZNF29P, DQX1, PLA2G4F, ADGRV1, CYP2C58P, CDK19, USP43, CXXC1P1, RAB6C-AS1, AC018865.5, BNIP3P39, KCNN2, CYP2C19, FAAH,
RP11-599B13.8, RP11-400G3.3, RP11-713P14.1, NLGN1, MAGEA2B, OR8B6P, OR8B2, ARFGEF3, MTND3P7, FOXD4, OR8G5, KB-1562D12.3, NKX3-1, RNF225, GRHL2, RP11-393K19.1, MYO6, LAMA3, PHF21B, WDR72, RP11-1084J3.3, ARHGAP42P2, MMP16, RAB6D, RIT2,
CDS1, PDE10A, CYP4F27P, AC003989.3, RP11-40A7.2, WI2-2118C23.2, OR8B12, OFD1P5Y, CLDN12, KLK4, AACSP1, PAICS, PLEKHB1, RP11-895M11.2, PLGRKT, CHRM1, OR8B9P, PRUNE2, CFAP52, ITPRID2, ERI2, C1orf116, CREB3L4, IGHJ3P, CFAP69
